mir449
Homo sapiens, Harmonizome dataset GeneRIF Biological Term Annotations

Set type: biological term
Association: gene-biological term associations from literature-supported statements describing functions of genes
Measurement: association by literature curation

Genes (8):
- HDAC3 (histone deacetylase 3)
- DLL1 (delta like canonical Notch ligand 1)
- HGF (hepatocyte growth factor)
- HDAC1 (histone deacetylase 1)
- MIR499A (microRNA 499a)
- MIR449A (microRNA 449a)
- NOTCH1 (notch receptor 1)
- HDAC2 (histone deacetylase 2)
